transmembrane transport (GO:0055085)
Drosophila melanogaster, FlyEnrichr library GO Biological Process GeneRIF Predicted zscore

Set type: genes predicted for the term from their co-expression with genes already linked to it

Genes (105):
rut, Arr2, shot, sdt, NaCP60E, inaD, nSyb, EndoA, unc-13, Sik2, trpl, hiw, repo, Pph13, ltl, lqf, Piezo, Dfd, Ca-alpha1D, dlg1, Rbp, rdgB, Pkn, ninaE, tsl,
Galphaq, Fbxl4, bchs, slo, mbl, unc79, Tusp, pyd, Syt1, stmA, Mob2, ninaC, lap, sky, dnr1, tim, Pdh, rg, siz, gl, Sh, Cow, na, Shal, unc80,
qvr, Khc-73, Cds, ninaB, ths, Ace, Lpin, Nrx-1, Ank2, Fife, Dscam2, oc, chp, per, rtp, Culd, tutl, Lrrk, syd, wit, norpA, trp, Dab, Nmdar1, GluClalpha,
Cadps, wnd, sgg, pan, eys, app, Sidpn, bdl, DopEcR, stops, Syn, Pi4KIIIalpha, anchor, Rh6, RhoGAP100F, Lgr1, Apoltp, boss, beta-Spec, Ggamma1, Mhcl, CarT, hppy, unc-104, Rh5,
futsch, t, Calx, Actbeta, csw
